Organism: Bos taurus
Source: Gene Ontology annotations
Aspect: biological process
Evidence codes: ISS sequence or structural similarity

Genes annotated directly (1):
- EPB41 (erythrocyte membrane protein band 4.1): involved in, ISS

Further genes annotated to more specific terms (6):
CLDN15 LPCAT3 A0A3Q1M3R3 SOAT2 CLDN2 ENPP7

GO term: regulation of intestinal absorption
Any process that modulates the frequency, rate or extent of intestinal absorption.
Identifier: GO:1904478
Parent terms: is a regulation of digestive system process
Regulates: regulates intestinal absorption
Child terms with annotated genes: regulation of intestinal D-glucose absorption (3); positive regulation of intestinal absorption (3); regulation of intestinal lipid absorption (6)
